# NKX3-1 (NK3 homeobox 1)

Organism: Homo sapiens
Source: TransmiR v3, ChIP-seq

Level 1: binding at a predicted promoter (50):
hsa-mir-1-2, hsa-mir-10399, hsa-mir-10401, hsa-mir-12136, hsa-mir-1302-10, hsa-mir-133a-1, hsa-mir-153-1, hsa-mir-211, hsa-mir-2467, hsa-mir-28, hsa-mir-3134, hsa-mir-3137, hsa-mir-331, hsa-mir-340, hsa-mir-342, hsa-mir-3648-1, hsa-mir-3685, hsa-mir-3927, hsa-mir-422a, hsa-mir-4258, hsa-mir-4312, hsa-mir-4317, hsa-mir-4440, hsa-mir-4441, hsa-mir-4503,
hsa-mir-4661, hsa-mir-4761, hsa-mir-4771-2, hsa-mir-4787, hsa-mir-4793, hsa-mir-486-1, hsa-mir-5087, hsa-mir-5093, hsa-mir-5194, hsa-mir-5698, hsa-mir-5705, hsa-mir-582, hsa-mir-626, hsa-mir-634, hsa-mir-6512, hsa-mir-6516, hsa-mir-6724-1, hsa-mir-6772, hsa-mir-6835, hsa-mir-6859-2, hsa-mir-7-3, hsa-mir-7161, hsa-mir-7162, hsa-mir-8059, hsa-mir-9851

Level 2: binding at a promoter supported by high-throughput data (8):
hsa-mir-6749 hsa-mir-6859-3 hsa-mir-4485 hsa-mir-1253 hsa-mir-6783 hsa-mir-3680-1 hsa-mir-6750 hsa-mir-5001
